Hemachatus haemachatus: curated Gene Ontology annotations
Source: UniProt-GOA
Evidence codes: EXP inferred from experiment; IDA direct assay; ISS sequence or structural similarity

venom-mediated suppression of blood coagulation (biological process, GO:0044470)
- C0HJT5 (Ringhalexin): involved in, IDA PMID:27173146

extracellular region (cellular component, GO:0005576)
- B3EWH9 (Three-finger hemachatoxin): located in, IDA PMID:23144733
- C0HJT5: located in, EXP PMID:27173146
- P0DQH3 (Hemextin A): located in, EXP PMID:16204244
- P0DQH2 (Exactin): located in, EXP PMID:27558950
- P01471 (Cytotoxin 1): located in, EXP PMID:4734897
- P24776 (Cytotoxin 2): located in, EXP PMID:404150
- P01433 (Short neurotoxin 2): located in, EXP PMID:5545078
- P01402 (Weak toxin CM-1b): located in, EXP PMID:7394807
- P0DQH4 (Hemextin B): located in, EXP PMID:16204244
- P24778 (Cytotoxin homolog): located in, EXP PMID:404150
- P01425 (Short neurotoxin 1): located in, EXP PMID:5545078
- P24777 (Cytotoxin 3): located in, EXP PMID:404150

mitochondrial inner membrane (cellular component, GO:0005743)
- MT-CYB (Cytochrome b): located in, ISS
